Organism: Homo sapiens
Source: ChEA3 tissue library, prostate
Content: genes co-expressed with the factor in samples of this tissue

Co-expressed genes (300):
ATAD2B, ZNF382, ZNF667, ZNF891, ZNF721, ZNF493, MBD5, TET2, ZNF506, ZFP14, CENPC, TEX9, POU5F2, ZNF611, BAZ2B, MYO9A, CCDC66, EFCAB6, ZNF621, ZNF529, INO80D, N4BP2, ZNF470, CTD-2245F17.3, SHPRH,
GTF2IP7, ZNF483, ZNF37BP, ZNF850, ZNF793, SBF2, ZNF280D, ZNF347, BLTP1, ANKRD36B, GCC2, FAM47E, ZNF417, CCSER1, ELF2, CTD-2554C21.2, ZNF268, ZNF333, TBCK, CPLANE1, AC024560.3, UBN2, SMAD2, ZNF562, ABRAXAS1,
ZNF808, MAPKAPK5, ANKRD36, MDM4, ZNF675, ZNF431, NKTR, LRCH3, USF3, GABPB2, THAP6, ZDHHC15, ALMS1, ZNF429, PUS7L, ZBTB37, NPHP3, RP11-9J18.1, CCDC125, ZNF568, ZNF708, TYW5, ABCA9, SPATA6L, PLEKHA5,
REV3L, ZNF445, PHC3, HOOK3, AGO3, NOPCHAP1, GPALPP1, NIBAN3, HYCC2, ZNF37A, HELB, ICA1L, MPV17L, WHAMMP3, ZNF519, ZNF773, FAM227A, KIR3DX1, RPAP2, ASPA, ZNF43, SPEF2, RP11-455G16.1, REL, RP11-274B21.1,
LRP2BP, ASH1L, SLFN12L, PDE6A, FRK, SCAI, FAM241A, ACVR2B, B4GALNT2, TIGD1, CCDC144BP, TCAF2, SLC60A2, RC3H1, ZNF440, MTO1, ZNF549, AL023806.1, ZSCAN30, SENP7, ZNF283, ZNF233, USP49, USP34, ZNF844,
FGF13, ZC3H6, MAGI2, FSIP2, ZNF383, EFHC1, MIPOL1, TUT4, ATP9B, ZBTB25, CFLAR, ZNF814, ANKLE1, GOLGB1, DNAH14, ZNF782, CC2D2A, TPH2, ITK, OLA1P3, ZNF200, DPY19L3, ZNF670-ZNF695, CCDC30, ALG11,
RP11-124L9.2, ZNF85, WDFY3, MACROD2, ZNF548, KLHL6, RP11-646I6.3, KPNA5, ATXN3, ZNF713, ACOT11, CARD8, N4BP2L2, ZNF557, CCDC171, NOTCH2NLA, BRWD1, NEDD4, INTS6, SFT2D2, PCDHA4, C12orf76, ERVW-1, ZNF224, CATSPER2,
FBXL20, RUFY3, GOLGA2P5, CA5B, ZNF264, ATM, HLA-DQA1, CFAP70, CEP43, PPP1R9A, ZNF345, ADGRV1, KCNE4, KIAA0825, HLA-L, TNRC6B, INTU, ZNF26, ZNF573, ANKRD44, C8orf34, KYNU, VPS13C, AHI1, ARL17B,
TAF1, BIRC6, NPIPB4, SENP6, ZNF426, NBPF9, PLEKHM3, TVP23C, SMG1P1, CFAP44, ZNF66, GOLGA4, ZNF587B, AMN1, BMS1P1, MGA, CCDC122, AC073333.1, WTIP, RP11-551L14.4, ZNF8, LINC00680, GK5, SMG1P7, FAM221A,
RGPD5, ZNF660, HTN1, PTCHD1, NXNL2, KANSL1L, DNAH7, AP3B2, RP11-307A17.2, CRYBB2P1, KALRN, ARIH1, KRABD5, ZNF234, ERCC6L2, KLRD1, ABCA5, BPTF, ZNF407, BCLAF3, PPP2R2B, SMG1, MED28, AKR1B15, ODF2L,
ZNF439, ACTR3C, CAPS2, CACNB4, MAGI1, ZNF292, ZNF780B, ZNF44, GALR1, ZNF33B, CYB5R5, CREBRF, TMEM45A, ALPK1, ABCA6, DRC8, TMEM192, CARF, SECISBP2, DIP2C-AS1, KATNAL2, WDPCP, CDKL5, AFF1, CECR7,
RSKR, ZNF527, C4BPB, ZNF507, RASGEF1B, ZNF91, RP11-437B10.1, RP11-33B1.1, DNAL1, CHD6, SLC35E3, ARID1B, GPR155, AFG2A, NPAP1, RABGAP1L, L3MBTL1, ZNF225, ARHGEF38, SLC14A2, TRMT9B, HMBOX1, RBM47, ZNF124, CARINH

Transcription factor: ZNF141 (zinc finger protein 141)
